GTEx eQTL 2025
Organism: Homo sapiens
Source: Harmonizome
Significance values for all gene-SNP pairs testing likelihood that SNP affects gene expression

## chr14_23095803_C_T_b38
SNP on Chromosome 14 (Genotype Tissue Expression, rs8003631)
Genes: C14orf119

## chr17_63739230_T_C_b38
SNP on Chromosome 17 (Genotype Tissue Expression, rs8066754)
Genes: FTSJ3

## chr13_27626324_G_A_b38
SNP on Chromosome 13 (Genotype Tissue Expression, rs34767548)
Genes: POLR1D

## chr1_227318333_T_C_b38
SNP on Chromosome 1 (Genotype Tissue Expression, rs68133756)
Genes: CDC42BPA

## chr19_52615776_T_C_b38
SNP on Chromosome 19 (Genotype Tissue Expression, rs7257138)
Genes: ZNF83

## chr5_95641950_A_G_b38
SNP on Chromosome 5 (Genotype Tissue Expression, rs411817)
Genes: GPR150

## chr7_121301989_G_A_b38
SNP on Chromosome 7 (Genotype Tissue Expression, rs73717494)
Genes: WNT16

## chr16_89682328_G_A_b38
SNP on Chromosome 16 (Genotype Tissue Expression, rs12924572)
Genes: CDK10

## chr1_74741136_A_G_b38
SNP on Chromosome 1 (Genotype Tissue Expression, rs28857918)
Genes: CRYZ

## chr5_102232074_G_A_b38
SNP on Chromosome 5 (Genotype Tissue Expression, rs6870634)
Genes: SLCO4C1

## chr11_129826421_T_C_b38
SNP on Chromosome 11 (Genotype Tissue Expression, rs11221867)
Genes: TMEM45B

## chr5_154873378_T_G_b38
SNP on Chromosome 5 (Genotype Tissue Expression, rs2544891)
Genes: CNOT8, GEMIN5

## chr11_6683461_G_T_b38
SNP on Chromosome 11 (Genotype Tissue Expression, rs72894755)
Genes: MRPL17

## chr17_45777862_G_T_b38
SNP on Chromosome 17 (Genotype Tissue Expression, rs4074462)
Genes: LRRC37A2

## chr10_98416397_C_T_b38
SNP on Chromosome 10 (Genotype Tissue Expression, rs1061437)
Genes: PYROXD2

## chr16_55832982_T_TA_b38
SNP on Chromosome 16 (Genotype Tissue Expression, rs56278207)
Genes: CES1

## chr6_107323278_C_T_b38
SNP on Chromosome 6 (Genotype Tissue Expression, rs973457)
Genes: SOBP

## chr9_100377121_G_A_b38
SNP on Chromosome 9 (Genotype Tissue Expression, rs4743396)
Genes: TEX10

## chr12_11178495_T_C_b38
SNP on Chromosome 12 (Genotype Tissue Expression, rs7350611)
Genes: PRH1, NECTIN4, TAS2R14

## chr12_4664144_G_A_b38
SNP on Chromosome 12 (Genotype Tissue Expression, rs7977127)
Genes: DYRK4, NDUFA9

## chr17_58873856_C_G_b38
SNP on Chromosome 17 (Genotype Tissue Expression, rs72828726)
Genes: RAD51C

## chr8_143547900_G_C_b38
SNP on Chromosome 8 (Genotype Tissue Expression, rs6558372)
Genes: ZC3H3

## chr16_87974503_G_A_b38
SNP on Chromosome 16 (Genotype Tissue Expression, rs11117329)
Genes: BANP

## chr6_131886824_C_CTCT_b38
SNP on Chromosome 6 (Genotype Tissue Expression, rs10692757)
Genes: ENPP1

## chr13_20669312_C_T_b38
SNP on Chromosome 13 (Genotype Tissue Expression, rs17055401)
Genes: IFT88

## chr2_198042419_C_T_b38
SNP on Chromosome 2 (Genotype Tissue Expression, rs9712275)
Genes: PLCL1

## chr6_46130021_C_G_b38
SNP on Chromosome 6 (Genotype Tissue Expression, rs3734208)
Genes: ENPP4

## chr3_9416565_G_A_b38
SNP on Chromosome 3 (Genotype Tissue Expression, rs62246305)
Genes: SRGAP2, THUMPD3

## chr20_4131818_G_A_b38
SNP on Chromosome 20 (Genotype Tissue Expression, rs6084637)
Genes: SMOX

## chr16_3697041_G_T_b38
SNP on Chromosome 16 (Genotype Tissue Expression, rs1635404)
Genes: TRAP1

